Gene set: monocarboxylic acid metabolic process (GO:0032787)
Species: Saccharomyces cerevisiae
Database: YeastEnrichr library GO Biological Process 2018
Set type: genes annotated to a Gene Ontology biological process

Genes (21):
- ACH1 (acetyl-CoA hydrolase)
- ALD4 (aldehyde dehydrogenase (NADP(+)) ALD4)
- ARO10 (phenylpyruvate decarboxylase ARO10)
- BNA5 (kynureninase)
- CDC19 (pyruvate kinase CDC19)
- CRC1 (carnitine:acyl carnitine antiporter)
- CYB2 (L-lactate dehydrogenase (cytochrome))
- ETR1 (enoyl-)
- FDC1 (putative phenylacrylic acid decarboxylase FDC1)
- IAH1 (isoamyl acetate-hydrolyzing esterase)
- LPD1 (dihydrolipoyl dehydrogenase)
- MAE1 (malate dehydrogenase (oxaloacetate-decarboxylating))
- MCT1
- NIT3 (putative hydrolase)
- OAR1 (3-oxoacyl-)
- PDC1 (indolepyruvate decarboxylase 1)
- PDC5 (indolepyruvate decarboxylase 5)
- PDC6 (indolepyruvate decarboxylase 6)
- PYK2 (pyruvate kinase PYK2)
- SCS7 (fatty acid alpha-hydroxylase)
- THI3 (branched-chain-2-oxoacid decarboxylase THI3)
